Compound: stearic acid
Species: Homo sapiens
Database: DSigDB
Evidence: text mining of abstracts

Genes named with it (28):
- ABCA1 (ATP binding cassette subfamily A member 1): PMID 20923962, 23466956, 21586513, 21112343, 20206402, 20144638
- ALB (albumin): PMID 24025321, 24025321, 20575526, 23261584, 21956128, 24374750
- BBS9 (Bardet-Biedl syndrome 9): PMID 21706384, 22021809, 21887646, 24342694, 23990298, 22440477
- CBL (Cbl proto-oncogene): PMID 22307484, 23392251, 20607344, 20460766, 23223023, 21741058
- CFB (complement factor B): PMID 23435477, 24061678, 24405958, 24986467, 20939353
- CYLD (CYLD lysine 63 deubiquitinase): PMID 24289214, 20512475, 22523972, 23953472, 22693627, 22630001
- DSC2 (desmocollin 2): PMID 21752391, 20737632, 24750859, 24019822, 21971295, 23030001
- FADS1 (fatty acid desaturase 1): PMID 24045975, 21423649, 21045174, 23516000, 23154679, 22539624
- FADS2 (fatty acid desaturase 2): PMID 23273456, 23273456, 24498178, 21093950, 23362303, 23383292
- GINS1 (GINS complex subunit 1): PMID 24223732, 20333723, 20607344, 22722903, 22982110, 25049969
- ICAM1 (intercellular adhesion molecule 1): PMID 19926177, 20852092, 20852092, 22684911, 22684911, 24632039
- IGLL3P (immunoglobulin lambda like polypeptide 3, pseudogene): PMID 20225651, 24218827, 21831647, 21153644, 22119675, 22881371
- IL6 (interleukin 6): PMID 21733316, 21287288, 21287288, 19913908, 24612645, 22798064
- INS (insulin): PMID 19797200, 24655491, 24342689, 22436701, 23421759, 21257748
- LEP (leptin): PMID 21991326, 23328495, 23516000, 21266511, 23404896, 20619625
- LINC01194 (long independently transcribed non-coding RNA 1194): PMID 20333723, 24286356, 23648399, 23768354, 24305185
- LPL (lipoprotein lipase): PMID 20607344, 20040693, 20040693, 20619625, 20525346
- PHETA1 (PH domain containing endocytic trafficking adaptor 1): PMID 23436128, 24061678, 22082136, 21796983, 23973712, 22829608
- PPARG (peroxisome proliferator activated receptor gamma): PMID 19913908, 25049969, 20649987, 20649987, 20525346
- SCD (stearoyl-CoA desaturase): PMID 20732836, 22628618, 24368335, 21423649, 19797200, 24465944
- SELPLG (selectin P ligand): PMID 21887646, 21570776, 21653571, 21458598, 21183049, 20649987
- SLC7A1 (solute carrier family 7 member 1): PMID 24355622, 21717466, 21717466, 24048541, 22628547, 20171254
- SLN (sarcolipin): PMID 21554156, 22820033, 19839712, 24058913, 21811889, 24012860
- SREBF1 (sterol regulatory element binding transcription factor 1): PMID 20607344, 22722903, 23273456, 24301949, 21596756, 20649987
- TLR4 (toll like receptor 4): PMID 21733316, 23050932, 24221358, 24221358, 22556332, 20959532
- TNF (tumor necrosis factor): PMID 21257748, 24612645, 21266511, 22947700, 20171254, 23857174
- TRAPPC9 (trafficking protein particle complex subunit 9): PMID 20074389, 23648399, 24061410, 24012207, 24440669, 21184792
- XBP1P1 (X-box binding protein 1 pseudogene 1): PMID 22628618, 20923962, 21691070, 20206402, 19609006
